# face morphogenesis

Organism: Mus musculus
Source: Gene Ontology annotations
Aspect: biological process
Evidence codes: IBA biological aspect of ancestor; IEA electronic annotation; IEP expression pattern; IGI genetic interaction; IMP mutant phenotype; ISO sequence orthology; ISS sequence or structural similarity

The process in which the anatomical structures of the face are generated and organized. The face is the ventral division of the head.

Genes annotated directly (37):
- Plekha1 (pleckstrin homology domain containing A1): acts upstream of or within, IMP PMID:17143286
- Twist2 (twist basic helix-loop-helix transcription factor 2): acts upstream of or within, IMP PMID:20574024; IMP PMID:20691403
- Tbx1 (T-box 1): acts upstream of or within, IMP PMID:20501333
- Nog (noggin): acts upstream of or within, IMP PMID:16712836
- Dlx5 (distal-less homeobox 5): acts upstream of or within, IMP PMID:16330189
- Crispld2 (cysteine-rich secretory protein LCCL domain containing 2): involved in, IBA; IEA; ISO
- Sgpl1 (sphingosine phosphate lyase 1): acts upstream of or within, IMP PMID:17143286
- Msx1 (msh homeobox 1): acts upstream of or within, IMP PMID:16330189; IGI with Pax9 PMID:20123092 | involved in, IMP PMID:11369996; IEA; ISO
- Cdk2ap1 (cyclin dependent kinase 2 associated protein 1): acts upstream of or within, IMP PMID:19229340
- Asph (aspartate-beta-hydroxylase): acts upstream of or within, IMP PMID:11773073
- Arid5b (AT-rich interaction domain 5B): acts upstream of or within, IMP PMID:17143286
- Tgfb3 (transforming growth factor, beta 3): involved in, IEP PMID:18498113; ISS; IEA; ISO
- Tgfb1 (transforming growth factor, beta 1): involved in, IEP PMID:18498113; IEA
- Rab3gap1 (RAB3 GTPase activating protein subunit 1): involved in, ISO
- Stra6 (stimulated by retinoic acid gene 6): involved in, ISO
- Zfp950 (zinc finger protein 950): acts upstream of or within, IMP PMID:17143286
- Mmp2 (matrix metallopeptidase 2): acts upstream of or within, IGI with Col1a1 PMID:17440987
- Ankrd11 (ankyrin repeat domain 11): acts upstream of or within, ISO
- Tiparp (TCDD-inducible poly(ADP-ribose) polymerase): acts upstream of or within, IMP PMID:17143286
- Tfap2a (transcription factor AP-2, alpha): acts upstream of or within, IMP PMID:9811866
- Tgfb2 (transforming growth factor, beta 2): involved in, IEP PMID:18498113; IEA
- Prickle1 (prickle planar cell polarity protein 1): involved in, IMP PMID:23913870; IMP PMID:25190059
- Dkk1 (dickkopf WNT signaling pathway inhibitor 1): acts upstream of or within, IMP PMID:17699607
- Ep300 (E1A binding protein p300): involved in, IMP PMID:19822209
- Lef1 (lymphoid enhancer binding factor 1): acts upstream of or within, IGI with Tcf7l2 PMID:17699607
- Scx (scleraxis scleraxis bHLH transcription factor): involved in, IEP PMID:18498113
- Csrnp1 (cysteine-serine-rich nuclear protein 1): acts upstream of or within, IMP PMID:17143286
- Pdgfra (platelet derived growth factor receptor, alpha polypeptide): acts upstream of or within, IMP PMID:17143286
- Lrp6 (low density lipoprotein receptor-related protein 6): acts upstream of or within, IMP PMID:19653321; IMP PMID:19700620
- Kat6a (K(lysine) acetyltransferase 6A): acts upstream of or within, IGI with Tbx1 PMID:22921202; IMP PMID:22921202
- Pax9 (paired box 9): acts upstream of or within, IGI with Msx1 PMID:20123092
- Schip1 (schwannomin interacting protein 1): acts upstream of or within, IMP PMID:17143286
- Crebbp (CREB binding protein): involved in, IMP PMID:19822209
- Specc1l (sperm antigen with calponin homology and coiled-coil domains 1-like): acts upstream of or within, ISO PMID:21703590
- Tcf7l2 (transcription factor 7 like 2, T cell specific, HMG box): acts upstream of or within, IGI with Lef1 PMID:17699607
- Ski (ski proto-oncogene): acts upstream of or within, IMP PMID:11731796; IMP PMID:9284043
- Col1a1 (collagen, type I, alpha 1): acts upstream of or within, IGI with Mmp2 PMID:17440987

Genes annotated directly: involved in, IEA; ISO (4):
- Nipbl (NIPBL cohesin loading factor)
- Crispld1 (cysteine-rich secretory protein LCCL domain containing 1)
- Ptpn11 (protein tyrosine phosphatase, non-receptor type 11)
- Rras (RAS oncogene related)

Identifier: GO:0060325
Parent terms: is a anatomical structure morphogenesis; part of head morphogenesis; part of face development
